Organism: Mus musculus
Source: miEAA, miRWalk GO mature

microRNAs (22):
- mmu-let-7b-5p
- mmu-miR-106b-5p
- mmu-miR-136-5p
- mmu-miR-145a-5p
- mmu-miR-149-5p
- mmu-miR-17-5p
- mmu-miR-181a-5p
- mmu-miR-19b-3p
- mmu-miR-20a-5p
- mmu-miR-210-3p
- mmu-miR-24-3p
- mmu-miR-29b-3p
- mmu-miR-301b-3p
- mmu-miR-324-3p
- mmu-miR-340-5p
- mmu-miR-425-5p
- mmu-miR-455-3p
- mmu-miR-503-5p
- mmu-miR-541-5p
- mmu-miR-7b-5p
- mmu-miR-9-5p
- mmu-miR-93-5p

microRNA set: GO0004702 receptor signaling protein serine threonine kinase activity
